Gene set: hsa-miR-4419a
Species: Homo sapiens
Database: Harmonizome dataset TargetScan Predicted Nonconserved microRNA Targets
Link: http://www.targetscan.org/cgi-bin/targetscan/vert_70/targetscan.cgi?mirg=hsa-miR-4419a
Set type: microRNA
Association: target gene-microRNA associations predicted using nonconserved miRNA seed sequences
Measurement: association by computational motif search

Genes (735):
ZNF583, NEIL2, APEX2, TMEM217, ZNF407, ARL6IP1, NDUFB8, IFT172, LURAP1, CDK1, HERC1, ENAH, ATAT1, ARMC2, DHX40, DAO, FAM228B, GIMAP4, UBQLN4, KCNF1, RAB11FIP1, ATP6V1G2, PAK3, MSH5, MMACHC,
CTDNEP1, SETD1B, TRIM16L, EZR, ZNF615, ZNF536, MPP3, KHNYN, TRIM16, NABP2, QKI, APH1A, PHF5A, RASSF1, VTA1, MCTP1, HCAR1, AKAP13, DCAF10, ZNF425, DUSP14, SOWAHB, ELMOD1, LINC02874, STRADA,
DEFB4B, GABRG2, TET3, SLC2A14, ARPIN, PARD3B, NEMP2, PYM1, GOLGA6L1, DEFB4A, ZNF782, ADM5, ALDH2, FGD1, LIG3, ZKSCAN5, CCBE1, NME9, JCAD, PAICS, PATE3, THAP7, SLC25A44, VXN, MBOAT1,
RCC1, HSPA1L, PAPPA2, ZFPL1, NKX2-5, CERS3, AFDN, NOL4L, GMEB1, FFAR2, SLC38A12, ATP6V1B2, KLHL35, SIGLEC1, ZBTB45, PPM1F, DDX18, IL2RG, ADGRG3, SELL, OPN4, SYT9, ADGRL2, GOLGA6L6, MX2,
ASB8, IFFO1, DCTN4, GEN1, SLC2A3, SSH1, SPATA12, CPLX2, KDELR2, DVL3, CCDC86, KIAA0040, KLHDC7B, FXN, LAMTOR4, NAT14, LHFPL4, MORC4, KIAA0513, MPIG6B, PTPN7, EEF2KMT, FUT2, FAM86C1P, SMU1,
FAM86B1, ALKBH1, CGN, XPR1, PTCD2, THEM4, FOSL2, FNTA, ADAM30, AHNAK2, SAA2, FGF17, COQ8A, ARPC2, CDK20, TBX3, DIPK1B, ALOXE3, HMGCR, A1BG, BMERB1, METTL15, KCNQ4, GJB3, KIF24,
TARS2, SP140L, FGR, ADGRF2P, TMEM127, MGAT3, ARHGDIG, ARPC4-TTLL3, ZSCAN32, ELAPOR2, FIGNL2, GORASP1, EPO, STARD5, PDYN, ZXDC, KDM3A, RNF170, LAD1, RNF31, ENAM, PRR29, TRMT61A, PARD6A, PDE6B,
STING1, ABHD8, ZNF662, OSBPL7, FKBP1A, ZNF780A, ZMYND11, THEMIS2, SIRT2, RBMS3, TBC1D22B, TMEM169, PADI2, KLF5, ACP2, SLC29A4, TAB1, OTUD6A, TMEM68, POLR2A, RNASE1, CCDC87, ARF1, OSCAR, NRGN,
KIF9, MSI1, MYCBP, RBM42, VTI1A, IQSEC1, CASP14, SLC30A2, JADE2, WBP2, THBD, SHCBP1, B4GALT3, CKM, ST3GAL2, BATF2, MS4A15, SAMD9, IL1RN, TULP3, DRG2, ZNF529, BCL11A, IKBKE, RFNG,
SLC19A3, ATP6V0D1, ADRB3, WNK1, EXOC2, FEV, SMTNL2, SLC16A8, KCNK3, WWP2, MFNG, WFDC5, PLEKHM1, LHX2, SECISBP2L, HECTD3, ZNF629, ZCCHC3, PLEK, BPIFB2, RBM19, SMIM24, UBL4A, DDR1, SAE1,
DUSP26, TTLL6, SLC43A3, DHTKD1, GJB7, DLL4, MSANTD1, KIF1A, TMC8, SMIM43, RPH3A, BICDL1, CACNA2D2, ZNF774, SLC44A2, FANCF, FAM50A, TMEM95, CHST15, ULK3, SRP72, SLC13A3, PPP2R5A, NUMBL, PRKACG,
NGEF, SCAMP2, TTI1, CLVS1, ISLR, BCKDHB, SCARF2, P2RX6, NCAPH2, KLK4, ENTPD3, F2RL3, KIAA1328, TAC4, KDM4D, ZNF444, PCP4L1, SEC14L1, CD1C, SYT3, RAD9A, OTULIN, ITGAL, CSPG4, CMPK2,
ALDOB, HRH3, PIANP, ANKRD13B, PODXL2, KASH5, CYB5R5, FBXO46, HOXB4, SUPT4H1, CHD7, MSN, PIK3AP1, BAK1, TGFBR2, SLC25A24, PSME3, PTPN18, NICN1, ZNF449, LRRC25, RIPK2, ZNF286B, IL18R1, SEMA4G,
NAA50, PCSK9, SYT11, TCTA, KRTAP4-7, FRY, NKAIN1, CARM1, BIRC6, ZNF582, ADAMTS2, CEP170, PIGS, GCOM1, MED29, SNX25, IFT22, GTF2H2C, MPV17L2, SELENOO, TUBB, GOLPH3L, LRCH4, PLPPR2, PLEKHG7,
CUL2, ENOSF1, DEFB118, FTO, TLR9, POU2AF1, SRCIN1, ALDH3B1, EPX, AK9, UTP11, CACNB1, NPR1, POLR2M, RAB37, CACNB4, RAPH1, TEF, USP28, IER2, NAB2, TATDN3, SPIC, ADAM33, WIPF2,
CAMK1D, ADAMTSL2, KCNE3, VASH1, SFTPB, NSF, CLSTN3, ESPN, IGF1R, LOC100507462, AKAP6, SHE, STX2, LRRC2, ASIC4, CSDE1, ARSA, MTSS1, CD34, CYGB, CERS2, PPP1R12B, PUM1, HUNK, NKX2-8,
APOOL, CD84, HMGB3, SAMHD1, TTC33, ZNF385C, PGAP6, DYTN, CELSR1, FAAP100, LPXN, TNFSF9, PRMT2, TMEM18, CENPP, KIF3C, CNOT6, IFITM10, IL32, KRTAP4-11, SERPINA6, UCHL5, KIF17, TMEM237, HOXC6,
BABAM2, MRPL49, TTBK1, WDFY2, C5AR1, ATP6V0E2, SOX13, TCF7L2, SRF, SWT1, DNAJB12, STARD9, VCF2, UNC13A, SALL2, OTUB1, CDH13, CZIB, KLK3, SPAG6, NCBP3, BCCIP, LINC02694, ZNF286A, MARVELD1,
SMARCC1, ZMYM4, SYNGR3, ANKRD40, SUMO3, CYP27A1, KRTAP4-9, SDK1, NUMB, CADPS2, TNFRSF11A, KRTAP4-8, STARD13, CLIC2, XYLB, RABL3, BCL2L11, SYNJ2, DPF3, MICAL2, TOLLIP, ARHGAP29, BICD2, SRD5A2, H1-0,
PPARD, SLC25A53, CD276, C14orf93, CAMKV, SIX2, NAIF1, PPP1R13L, CSNK1G1, GTF2F1, ATAD3C, ROBO4, OAS2, UQCC1, PARG, LRRN4CL, SMIM14, ETF1, PRR23B, RPH3AL, GLIS2, RBM6, ITGA11, VARS2, LRP1B,
FAM111A, RBM5, PLD2, ANAPC11, OST4, CD86, KCND1, AIFM3, KLHDC10, SEC14L2, KRT222, KDF1, HS6ST1, CACNG6, TAP1, BCKDHA, ZNF492, CNTD1, PRPH, LRATD2, SLC8B1, EOLA1, GTF2E1, SMAD7, TNFSF13B,
SIGLEC10, ATG2B, MUL1, CISD2, RABGAP1, NREP, PI4K2A, SLC16A4, RNF10, SLC9A8, QRSL1, CHTF8, SART1, MICALL1, RYR2, MARCHF3, KANSL1, PAX1, PIK3R2, PRLR, RASL12, FBXW8, SULT1A3, SULT1A4, EFR3B,
TRNT1, ATXN7, SEMA5B, EFNA5, GCC1, ATP1A3, ACVRL1, KCNE5, GRAP, RAD1, GEMIN7, SYN2, UVSSA, CCL8, IGSF11, MXRA7, RHBDL3, LYNX1, CNOT4, C19orf47, MUC17, NAGA, AMACR, POU6F1, SORCS1,
GATAD2B, DDX24, PAK6, KIF1B, CYREN, MPPED1, SLC45A2, PXT1, GPAM, ARHGEF6, STX3, ABCC3, INHBC, KCNA3, VANGL2, CDC34, KIR3DL3, IL1RAP, LRP5L, MED27, KCNC1, MAPRE2, MPDU1, LSS, PCIF1,
ZSCAN30, NLRX1, IPO8, SCAMP5, FADS2, CTSO, CDH23, FGF2, GPC3, SIRPB1, ZNF135, SYNGR4, ZNF609, TMED5, GEMIN6, CCDC184, MEGF10, TTC9, FRMD4A, ADGRL3, SPTB, STAT5B, CD58, TMEM87B, SPRYD7,
GLIS3, ASIC2, PIERCE1, DLX6, UNKL, MRPL10, SCARF1, DMKN, FAM171A1, PIK3C2A, IL10RA, PHF24, HTR1F, AXL, EPAS1, MYBPHL, CHST7, C5orf63, TKTL1, STAC, SBNO2, HUWE1, BCL6B, PA2G4, MYCL,
HIP1, GPATCH8, SUMO1, CSAD, PARD3, TK2, HTR4, AP5S1, ZHX1-C8orf76, HLCS, RPA1, FOXL2NB, STAT6, NRBP2, SYDE1, ST8SIA5, GPR65, GNA11, HNRNPA0, TCF7L1, TMEM185B, PHYKPL, CD160, MASP1, TMPO,
NPY2R, ITCH, ZNF526, ZBTB7C, G3BP1, IL2RB, PIM1, PPP2R1B, ATP6V1F, POLR1H, CSF3R, DHFR, PI15, EXD2, ZNF418, DTWD2, PPP1R18, ADRA1A, MAPK1, ZDHHC22, BBX, DDAH2, CYS1, NEGR1, TMEM50B,
ZFP30, APOLD1, ADAMTSL5, RFC1, ADRA1B, UBR4, UBTD2, TXNDC16, NNT, IL33R, KLRF1, KAT14, GINS1, FAM163B, FAM163A, CNGA2, ATP6AP1, TRAF4, HIF3A, ZCWPW1, KCNJ10, C15orf62, HOXB9, XIAP, SYNE3,
IST1, PCNX2, RNF44, RAB21, PLEK2, MAP6, LRP8, EIF3D, OTUD7B, RCOR1
